# 360-97-4

Organism: Homo sapiens
Source: DSigDB
Evidence: text mining of abstracts

Genes named with it (9):
- APRT (adenine phosphoribosyltransferase): PMID 23725555, 21251933, 24403081, 21945951, 22093824, 21944462
- ATIC (5-aminoimidazole-4-carboxamide ribonucleotide formyltransferase/IMP cyclohydrolase): PMID 21239628, 20153488, 24403081, 20393162, 20164678, 20173759
- ATP8A2 (ATPase phospholipid transporting 8A2): PMID 21844485, 21470048, 24403081, 21282366, 24256410, 22093824
- AURKB (aurora kinase B): PMID 21297178, 22074809, 20153488, 25048039, 21944462, 24876288
- DHFR (dihydrofolate reductase): PMID 21297178, 23076989, 23316058, 23611224, 23650203, 22571483
- INS (insulin): PMID 19765783, 23224579, 20393162, 22778921, 22747908, 23072465
- MTOR (mechanistic target of rapamycin kinase): PMID 22074809, 21470048, 23841933, 20133456, 22686561, 22343549
- TNF (tumor necrosis factor): PMID 20797389, 20164678, 19853624, 22025971, 22025971, 21217782
- TP53 (tumor protein p53): PMID 22267730, 24915467, 21945951, 21945951, 23605481
